Streptomyces venezuelae: curated Gene Ontology annotations
Source: UniProt-GOA
Evidence codes: IDA direct assay; IMP mutant phenotype; IPI physical interaction; TAS traceable author statement

antibiotic biosynthetic process (biological process, GO:0017000)
- desVII (10-deoxymethynolide desosaminyltransferase): involved in, IMP PMID:15161264
- desVI (dTDP-3-amino-3,4,6-trideoxy-alpha-D-glucopyranose N,N-dimethyltransferase): involved in, IDA PMID:12119032
- desVIII (Protein DesVIII): involved in, IMP PMID:15161264; involved in, IMP PMID:17049185

macrolide biosynthetic process (biological process, GO:0033068)
- desII (dTDP-4-amino-4,6-dideoxy-D-glucose ammonia-lyase): involved in, IDA PMID:19746907
- pikC (Cytochrome P450 monooxygenase PikC): involved in, IDA PMID:19124459
- pikAIV (Pikromycin polyketide synthase component PikAIV): involved in, IDA PMID:10421766
- pikAI (Pikromycin polyketide synthase component PikAI): involved in, IDA PMID:10421766; involved in, IMP PMID:9770448
- pikAV (Thioesterase PikA5): involved in, IDA PMID:10421766; involved in, IMP PMID:9770448
- pikAII (Pikromycin polyketide synthase component PikAII): involved in, IDA PMID:10421766
- pikAIII (Pikromycin polyketide synthase component PikAIII): involved in, IDA PMID:10421766
- desV (dTDP-3-amino-3,4,6-trideoxy-alpha-D-glucose transaminase): involved in, IDA PMID:17456741

methylation (biological process, GO:0032259)
- desVI: involved in, IDA PMID:12119032

4 iron, 4 sulfur cluster binding (molecular function, GO:0051539)
- desII: enables, IDA PMID:19746907; enables, IDA PMID:16187386

S-adenosylmethionine-dependent methyltransferase activity (molecular function, GO:0008757)
- desVI: enables, IDA PMID:12119032

acyltransferase activity, transferring groups other than amino-acyl groups (molecular function, GO:0016747)
- pikAIV: enables, IDA PMID:10421766
- pikAI: enables, IDA PMID:10421766
- pikAII: enables, IDA PMID:10421766
- pikAIII: enables, IDA PMID:10421766

ammonia-lyase activity (molecular function, GO:0016841)
- desII: enables, IDA PMID:19746907; enables, IDA PMID:16187386

heme binding (molecular function, GO:0020037)
- pikC: enables, IDA PMID:19124459

hexosyltransferase activity (molecular function, GO:0016758)
- desVII: enables, IMP PMID:15161264

hydro-lyase activity (molecular function, GO:0016836)
- jadH (FAD-binding domain-containing protein): enables, IDA PMID:15817470

identical protein binding (molecular function, GO:0042802)
- traB (FtsK domain-containing protein): enables, IPI with UniProtKB:Q3LAJ2 PMID:21505418
- pikAIII: enables, IPI with UniProtKB:Q9ZGI3 PMID:24965652; enables, IPI with UniProtKB:Q9ZGI3 PMID:24965656

iron ion binding (molecular function, GO:0005506)
- pikC: enables, IDA PMID:19124459

monooxygenase activity (molecular function, GO:0004497)
- pikC: enables, IDA PMID:19124459

oxidoreductase activity (molecular function, GO:0016491)
- jadH: enables, IDA PMID:15817470

phosphopantetheine binding (molecular function, GO:0031177)
- pikAIV: enables, TAS PMID:17719493
- pikAI: enables, TAS PMID:19027305
- pikAII: enables, TAS PMID:21570406
- pikAIII: enables, TAS PMID:24965656

protein homodimerization activity (molecular function, GO:0042803)
- desVI: enables, IDA PMID:12119032

pyridoxal phosphate binding (molecular function, GO:0030170)
- desV: enables, IDA PMID:17456741

transaminase activity (molecular function, GO:0008483)
- desV: enables, IDA PMID:17456741
